Organism: Homo sapiens
Source: Probes & Drugs

Targets (4):
- CHRNA4 (cholinergic receptor nicotinic alpha 4 subunit): cellular pActivity 5.68
- CHRNB2 (cholinergic receptor nicotinic beta 2 subunit): cellular pActivity 6.68
- CHRNA3 (cholinergic receptor nicotinic alpha 3 subunit): cellular pActivity 4.6
- CHRNB4 (cholinergic receptor nicotinic beta 4 subunit): cellular pActivity 5.68

Compound: PD092020
